# Decreased Susceptibility To Induced Arthritis MP:0003436

Organism: Mus musculus
Source: Enrichr library MGI Mammalian Phenotype Level 4 2024
Set type: genes associated with a phenotype
Resource: http://www.informatics.jax.org/

Genes (55):
- Acan (aggrecan)
- Adam8 (a disintegrin and metallopeptidase domain 8)
- Adamts5 (ADAM metallopeptidase with thrombospondin type 1 motif 5)
- Aif1 (allograft inflammatory factor 1)
- Alox5ap (arachidonate 5-lipoxygenase activating protein)
- Bmx (BMX non-receptor tyrosine kinase)
- C3 (complement component 3)
- Cd1d1 (CD1d1 antigen)
- Cd276 (CD276 antigen)
- Cd44 (CD44 antigen)
- Cdkn1a (cyclin dependent kinase inhibitor 1A)
- Cfb (complement factor B)
- Cfp (complement factor properdin)
- Ctss (cathepsin S)
- Cxcr2 (C-X-C motif chemokine receptor 2)
- Dgkz (diacylglycerol kinase zeta)
- Dusp2 (dual specificity phosphatase 2)
- F2 (coagulation factor II)
- F2rl1 (F2R like trypsin receptor 1)
- FCGR1A
- Fcgr2b (Fc receptor, IgG, low affinity IIb)
- Fcgr4 (Fc receptor, IgG, low affinity IV)
- Gpsm3 (G-protein signalling modulator 3 (AGS3-like, C. elegans))
- Il1r1 (interleukin 1 receptor, type I)
- Il6 (interleukin 6)
- Irf1 (interferon regulatory factor 1)
- Kit (Kit proto-oncogene receptor tyrosine kinase)
- Ksr1 (kinase suppressor of ras 1)
- Lta (lymphotoxin A)
- Ltb4r1 (leukotriene B4 receptor 1)
- Mmd (monocyte to macrophage differentiation-associated)
- Mmp9 (matrix metallopeptidase 9)
- Myd88 (myeloid differentiation primary response gene 88)
- Ndst2 (N-deacetylase/N-sulfotransferase (heparan glucosaminyl) 2)
- Nfkbib (nuclear factor of kappa light polypeptide gene enhancer in B cells inhibitor, beta)
- Panx3 (pannexin 3)
- Pglyrp2 (peptidoglycan recognition protein 2)
- Pik3cd (phosphatidylinositol-4,5-bisphosphate 3-kinase catalytic subunit delta)
- Pik3cg (phosphatidylinositol-4,5-bisphosphate 3-kinase catalytic subunit gamma)
- Pla1a (phospholipase A1 member A)
- Plau (plasminogen activator, urokinase)
- Plcg2 (phospholipase C, gamma 2)
- Ptger4 (prostaglandin E receptor 4 (subtype EP4))
- Ptgs1 (prostaglandin-endoperoxide synthase 1)
- Ptgs2 (prostaglandin-endoperoxide synthase 2)
- Rasgrp4 (RAS guanyl releasing protein 4)
- Zfp36 (zinc finger protein 36)
- Syvn1 (synovial apoptosis inhibitor 1, synoviolin)
- Tlr4 (toll-like receptor 4)
- Tnf (tumor necrosis factor)
- Tnfsf13 (tumor necrosis factor (ligand) superfamily, member 13)
- Tnfsf15 (tumor necrosis factor (ligand) superfamily, member 15)
- Tpsab1 (tryptase alpha/beta 1)
- Tyrobp (TYRO protein tyrosine kinase binding protein)
- Zap70 (zeta-chain (TCR) associated protein kinase)
